receptor signaling pathway via STAT
Mus musculus, miEAA, miRPathDB GO Biological process mature

microRNAs (2):
mmu-miR-127-3p, mmu-miR-582-3p
